Disease: PARKINSON DISEASE 15, AUTOSOMAL RECESSIVE (disorder)
Species: Homo sapiens
Database: DisGeNET, all sources
UMLS: C1850100
Class: Disease or Syndrome

Score 0.3 or more (2):
- FBXO7 (F-box protein 7)
- SNCA (synuclein alpha)

Score below 0.1, mostly text-mined (5):
TOR1A, SLC2A1, SLC6A3, SLC18A2, C19orf12
